Organism: Escherichia coli K-12
Source: Gene Ontology annotations
Aspect: molecular function
Evidence codes: IBA biological aspect of ancestor; IEA electronic annotation

Genes annotated directly (1):
- chaC (glutathione-specific gamma-glutamylcyclotransferase): enables, IEA; IBA

GO term: glutathione specific gamma-glutamylcyclotransferase activity
Catalysis of the reaction: glutathione = 5-oxoproline + L-cysteinylglycine.
Identifier: GO:0061928
Parent terms: is a amidine-lyase activity
